microRNA set: GO0006476 protein deacetylation
Species: Mus musculus
Database: miEAA, miRWalk GO mature

microRNAs (18):
- mmu-mir-10a
- mmu-miR-10a-5p
- mmu-miR-133a-3p
- mmu-miR-140-5p
- mmu-miR-195a-5p
- mmu-miR-199a-5p
- mmu-miR-1a-3p
- mmu-miR-206-3p
- mmu-miR-29b-3p
- mmu-miR-324-3p
- mmu-miR-340-5p
- mmu-miR-34a-5p
- mmu-miR-362-5p
- mmu-miR-449a-5p
- mmu-miR-758-3p
- mmu-miR-7b-5p
- mmu-miR-9-5p
- mmu-miR-93-5p
